microRNA set: Abcd4
Species: Mus musculus
Database: miEAA, miRTarBase mature

microRNAs (8):
mmu-miR-129-1-3p, mmu-miR-129-2-3p, mmu-miR-15a-5p, mmu-miR-1896, mmu-miR-3064-5p, mmu-miR-3085-3p, mmu-miR-3087-3p, mmu-miR-3470b
